peptidase complex
Saccharomyces cerevisiae S288C, Gene Ontology annotations

A protein complex which is capable of peptidase activity.

Identifier: GO:1905368
Synonyms: protease complex
Parent terms: is a catalytic complex
Child terms with annotated genes: SAGA complex (20); m-AAA complex (2); glutathione hydrolase complex (2); PNGase complex (2); serine-type peptidase complex (7); endopeptidase complex (58); Ubp3-Bre5 deubiquitination complex (2)
Aspect: cellular component
Evidence codes: IEA electronic annotation

Genes annotated directly (1):
- TAF12 (Taf12p): part of, IEA

Further genes annotated to more specific terms (85):
NAS2, GCN5, RPN7, TAF9, SGF11, AFG3, TAF10, UBP3, RPT5, RPN3, ESP1, RPN1, SPT8, RPT2, SGF29, UBR1, DOA4, TAF6, SPT20, GPI8, RPN9, PRE1, SOM1, RPN12, GPI16,
MAS1, RPN8, RPT6, UBP8, RAD23, ADA2, PDS1, NGG1, SGF73, DUG2, PRE5, RPT4, HUL5, CHD1, PUP1, HMG2, DUG3, GPI17, SPT3, SPT7, RPN5, PNG1, RPN6, RPN2, SPC3,
TAF5, HFI1, MAS2, GAA1, TRA1, PUP3, RPN11, RPT3, YTA12, ECM29, PRE6, RPN10, SCL1, PRE7, GAB1, PRE9, IMP2, PUP2, BRE5, RPN13, PRE4, PRE2, SPC2, SPC1, UBP6,
SUS1, SEM1, PRE3, PCA1, RPT1, COR1, SEC11, PRE10, PRE8, IMP1
